Structure: mesothoracic tergum primordium
Species: Drosophila melanogaster
Database: Alliance of Genome Resources curated wild-type expression
Description: Region of the dorsal mesothoracic disc that will develop into the mesothoracic tergum.
Identifier: FBbt:00006032
Synonyms: presumptive notum
Parent terms: is a primordium; is a cuboidal/columnar epithelium; part of wing disc
Child terms with annotated genes: presumptive scutum (2); presumptive scutellum (2); presumptive prescutum (1); presumptive anterior notal wing process (1); presumptive posterior notal wing process (1)

Genes expressed here (36):
- 18w (18 wheeler): (wandering third instar larval stage, RNA in situ) PMID:21158756
- wg (wingless): (third instar larval stage, in situ reporter) PMID:24390349; (late third instar larval stage, RNA in situ) PMID:11335117
- Delta (delta): (third instar larval stage, in situ reporter) PMID:31690598
- Larp7 (La related protein 7): (larval stage, immunohistochemistry) PMID:22379134
- Toll-7 (Toll-7): (wandering third instar larval stage, RNA in situ) PMID:21158756
- mod (modulo): (third instar larval stage, RNA in situ) PMID:12834864
- bowl (brother of odd with entrails limited): (third instar - cleared gut stage, immunohistochemistry) PMID:18701548; (prepupal stage P3, immunohistochemistry) PMID:18701548; 9 more
- mars (mars): (third instar larval stage, RNA in situ) PMID:15261830
- tsh (teashirt): (wandering third instar larval stage, in situ reporter) PMID:12930782; (wandering third instar larval stage, in situ reporter) PMID:23293296; 2 more
- shf (shifted): (wandering third instar larval stage, immunohistochemistry) PMID:15691766; (wandering third instar larval stage, RNA in situ) PMID:15691766
- ds (dachsous): (wandering third instar larval stage, in situ reporter) PMID:20532238
- ap (apterous): (second instar larval stage, in situ reporter) PMID:12930782; (third instar larval stage, in situ reporter) PMID:12930782
- ct (cut): (third instar larval stage, immunohistochemistry) PMID:26887408; (larval stage, immunohistochemistry) PMID:14973271
- CG4914 (uncharacterized protein): (wandering third instar larval stage, RNA in situ) PMID:16077094
- Egfr (Epidermal growth factor receptor): (third instar larval stage, RNA in situ) PMID:16815386
- klu (klumpfuss): (third instar larval stage, in situ reporter) PMID:9272953
- rn (rotund): (third instar larval stage, in situ reporter)
- bbg (big bang): (wandering third instar larval stage, RNA in situ) PMID:16423565
- mirr (mirror): (wandering third instar larval stage, in situ reporter) PMID:19882738; (larval stage, in situ reporter) PMID:11880345
- Myc (Myc): (wandering third instar larval stage, immunohistochemistry) PMID:19897747; (wandering third instar larval stage, RNA in situ) PMID:19897747
- pnr (pannier): (third instar larval stage, in situ reporter) PMID:12930782; (wandering third instar larval stage, RNA in situ) PMID:18042352
- Tom (Twin of m4): (third instar larval stage, RNA in situ) PMID:11044604
- Phk-3 (Pherokine 3): (wandering third instar larval stage, RNA in situ) PMID:16077094
- Lsd-2 (Lipid storage droplet-2): (wandering third instar larval stage, immunohistochemistry) PMID:15704138; (wandering third instar larval stage, RNA in situ) PMID:15704138
- rho (rhomboid): (third instar larval stage, RNA in situ) PMID:16815386
- Tollo (tollo): (wandering third instar larval stage, RNA in situ) PMID:21158756
- vn (vein): (wandering third instar larval stage, in situ reporter) PMID:22595244
- fru (fruitless): (third instar larval stage, in situ reporter) PMID:31690598
- phtm (phantom): (wandering third instar larval stage, in situ reporter) PMID:16182527
- spict (spichthyin): (third instar larval stage, in situ reporter) PMID:31690598
- Wnt6 (Wnt oncogene analog 6): (late third instar larval stage, RNA in situ) PMID:11335117
- vg (vestigial): (third instar larval stage, immunohistochemistry) PMID:11740944
- salm (spalt major): (third instar larval stage, immunohistochemistry) PMID:11493541
- fz3 (frizzled 3): (late third instar larval stage, in situ reporter) PMID:10498678; (late third instar larval stage, RNA in situ) PMID:10498678
- Gug (Grunge): (wandering third instar larval stage, in situ reporter) PMID:12930782
- ths (thisbe): (third instar larval stage, in situ reporter) PMID:35246530

Further genes annotated to more specific terms (3):
puc, sens, Ten-m
